Organism: Homo sapiens
Source: Probes & Drugs

Targets (15):
- GRIA4 (glutamate ionotropic receptor AMPA type subunit 4): biochemical pActivity 4.3
- SLC6A4 (solute carrier family 6 member 4): biochemical pActivity 6.26
- OPRM1 (opioid receptor mu 1): biochemical pActivity 5.36
- SIGMAR1 (sigma receptor chaperone 1): biochemical pActivity 5.23
- OPRK1 (opioid receptor kappa 1): biochemical pActivity 5.57
- CHRM3 (cholinergic receptor muscarinic 3): biochemical pActivity 4.9
- SLC6A3 (solute carrier family 6 member 3): biochemical pActivity 5.7
- RAC1 (Rac family small GTPase 1): biochemical pActivity 6.6
- CHRM2 (cholinergic receptor muscarinic 2): biochemical pActivity 4.4
- CHRM1 (cholinergic receptor muscarinic 1): biochemical pActivity 4.65
- GRIN2A (glutamate ionotropic receptor NMDA type subunit 2A): biochemical pActivity 5.7
- TMEM97 (transmembrane protein 97): biochemical pActivity 6.69
- HTR2A (5-hydroxytryptamine receptor 2A): biochemical pActivity 4.85
- CPT2 (carnitine palmitoyltransferase 2): biochemical pActivity 4.15
- GRIN2D (glutamate ionotropic receptor NMDA type subunit 2D): biochemical pActivity 5.68

Compound: IBOGAINE
